pseudouridine synthesis
Macaca mulatta, Gene Ontology annotations

The intramolecular conversion of uridine to pseudouridine within an RNA molecule.

Identifier: GO:0001522
Synonyms: pseudouridylation
Parent terms: is a RNA modification
Child terms with annotated genes: rRNA pseudouridine synthesis (9); tRNA pseudouridine synthesis (9); snRNA pseudouridine synthesis (3); mRNA pseudouridine synthesis (11)
Aspect: biological process
Evidence codes: IBA biological aspect of ancestor; IEA electronic annotation

Genes annotated directly (2):
- PUS7 (pseudouridine synthase 7): involved in, IBA; IEA
- PUS7L (pseudouridine synthase 7 like): involved in, IBA; IEA

Genes annotated directly: involved in, IEA (14):
DKC1, GAR1, NAF1, NOP10, PUS1, PUS10, PUS3, PUSL1, RPUSD1, RPUSD2, RPUSD3, RPUSD4, TRUB1, TRUB2

Further genes annotated to more specific terms (2):
NHP2, TSR3
